Organism: Homo sapiens
Source: Harmonizome dataset GeneRIF Biological Term Annotations
Set type: biological term
Association: gene-biological term associations from literature-supported statements describing functions of genes
Measurement: association by literature curation

Genes (10):
HOPX ANXA2 RHOC MMP15 MMP16 ARHGAP8 VNN2 DOCK7 MMP14 ITGB2

Set: pseudopodia
